Organism: Mus musculus
Source: TransmiR v3, ChIP-seq

Level 1: binding at a predicted promoter (168):
mmu-mir-449c, mmu-mir-9-2, mmu-mir-5126, mmu-mir-7044, mmu-let-7i, mmu-mir-6914, mmu-mir-301b, mmu-mir-8112, mmu-mir-6399, mmu-mir-12202, mmu-mir-143, mmu-mir-3102, mmu-mir-6935, mmu-mir-6986, mmu-mir-7115, mmu-mir-497a, mmu-mir-7055, mmu-mir-6385, mmu-mir-6951, mmu-mir-8105, mmu-mir-7084, mmu-mir-7062, mmu-mir-692-2, mmu-mir-126b, mmu-mir-5616,
mmu-mir-505, mmu-mir-708, mmu-mir-1934, mmu-mir-691, mmu-mir-6988, mmu-mir-12201, mmu-mir-7687, mmu-mir-7067, mmu-mir-135b, mmu-mir-5620, mmu-mir-3074-2, mmu-mir-101c, mmu-mir-5113, mmu-mir-7064, mmu-mir-130b, mmu-mir-8117, mmu-mir-6959, mmu-mir-7660, mmu-mir-3960, mmu-mir-7052, mmu-mir-759, mmu-mir-192, mmu-mir-126a, mmu-mir-3065, mmu-mir-6376,
mmu-mir-6915, mmu-mir-7237, mmu-mir-3073b, mmu-mir-7046, mmu-mir-7665, mmu-mir-137, mmu-mir-7066, mmu-mir-7119, mmu-mir-6936, mmu-mir-330, mmu-mir-6394, mmu-mir-17, mmu-mir-504, mmu-mir-5121, mmu-mir-3962, mmu-mir-3060, mmu-mir-449a, mmu-mir-204, mmu-mir-26b, mmu-mir-12200, mmu-mir-218-2, mmu-mir-8110, mmu-mir-1893, mmu-mir-3473f, mmu-mir-688,
mmu-mir-12206, mmu-mir-3075, mmu-mir-6414, mmu-mir-466i, mmu-mir-8100, mmu-mir-335, mmu-mir-26a-2, mmu-mir-212, mmu-mir-6977, mmu-mir-6353, mmu-mir-18a, mmu-mir-20a, mmu-mir-6990, mmu-mir-6352, mmu-mir-125b-1, mmu-mir-3473c, mmu-mir-762, mmu-mir-12184, mmu-mir-8116, mmu-mir-7226, mmu-mir-124-3, mmu-mir-3569, mmu-mir-5112, mmu-mir-6960, mmu-mir-1928,
mmu-mir-132, mmu-mir-194-2, mmu-mir-129-1, mmu-mir-706, mmu-mir-1963, mmu-mir-6405, mmu-mir-22, mmu-mir-6409, mmu-mir-7223, mmu-mir-2861, mmu-mir-139, mmu-mir-873a, mmu-mir-6930, mmu-mir-6539, mmu-mir-8099-1, mmu-mir-6946, mmu-mir-3971, mmu-mir-546, mmu-mir-19b-1, mmu-mir-12199, mmu-mir-6896, mmu-mir-195a, mmu-mir-218-1, mmu-mir-6537, mmu-mir-5124a,
mmu-mir-770, mmu-mir-8109, mmu-mir-124b, mmu-mir-92a-1, mmu-mir-6372, mmu-mir-876, mmu-mir-7688, mmu-mir-1942, mmu-mir-8114, mmu-mir-6995, mmu-mir-5106, mmu-mir-185, mmu-mir-12192, mmu-mir-196a-1, mmu-mir-592, mmu-mir-6541, mmu-mir-7028, mmu-mir-19a, mmu-mir-12178, mmu-mir-760, mmu-mir-7057, mmu-mir-7025, mmu-mir-7004, mmu-mir-9-3, mmu-mir-6236,
mmu-mir-709, mmu-mir-1903, mmu-mir-5627, mmu-mir-6917, mmu-mir-1906-1, mmu-mir-7215, mmu-mir-8098, mmu-mir-615, mmu-mir-7235, mmu-mir-30c-2, mmu-mir-466f-4, mmu-mir-21c, mmu-mir-674, mmu-mir-7653, mmu-mir-718, mmu-mir-449b, mmu-mir-145a, mmu-mir-3106

Level 2: binding at a promoter supported by high-throughput data (78):
mmu-let-7a-2 mmu-mir-100 mmu-mir-106b mmu-mir-1190 mmu-mir-147 mmu-mir-155 mmu-mir-1907 mmu-mir-1931 mmu-mir-1936 mmu-mir-193a mmu-mir-1943 mmu-mir-1957a mmu-mir-1962 mmu-mir-23b mmu-mir-24-1 mmu-mir-25 mmu-mir-27b mmu-mir-29b-2 mmu-mir-29c mmu-mir-3084-1 mmu-mir-31 mmu-mir-3108 mmu-mir-33 mmu-mir-331 mmu-mir-344i
mmu-mir-455 mmu-mir-486b mmu-mir-5100 mmu-mir-5132 mmu-mir-5709 mmu-mir-6345 mmu-mir-6387 mmu-mir-6392 mmu-mir-6516 mmu-mir-6538 mmu-mir-6769b mmu-mir-6902 mmu-mir-6905 mmu-mir-6907 mmu-mir-6919 mmu-mir-6925 mmu-mir-694 mmu-mir-6945 mmu-mir-6955 mmu-mir-6964 mmu-mir-6966 mmu-mir-6967-1 mmu-mir-6967-2 mmu-mir-697 mmu-mir-6976
mmu-mir-6979 mmu-mir-6985 mmu-mir-6987 mmu-mir-6991 mmu-mir-6993 mmu-mir-6999 mmu-mir-7016 mmu-mir-7019 mmu-mir-7022 mmu-mir-7023 mmu-mir-7026 mmu-mir-7041 mmu-mir-7045 mmu-mir-7049 mmu-mir-7053 mmu-mir-7059 mmu-mir-7060 mmu-mir-7065 mmu-mir-7087 mmu-mir-7117 mmu-mir-721 mmu-mir-7225 mmu-mir-7243 mmu-mir-7652 mmu-mir-8101
mmu-mir-8104 mmu-mir-92b mmu-mir-93

Transcription factor: Stag2 (STAG2 cohesin complex component)
